Organism: Xenopus laevis
Source: Alliance of Genome Resources disease annotations
Evidence codes: IEA electronic annotation

Associated genes (2):
- lrat.L (lecithin retinol acyltransferase L homeolog): implicated via orthology, IEA based on LRAT (Hsa)
- lrat.S (lecithin retinol acyltransferase S homeolog): implicated via orthology, IEA based on LRAT (Hsa)

Disease: Leber congenital amaurosis 14
A Leber congenital amaurosis that has material basis in mutation in the LRAT gene on chromosome 4q31.
Identifier: DOID:0110188
Synonyms: LCA14; LRAT-RELATED CONDITION; LRAT-RELATED DISORDERS
Parent terms: is a autosomal recessive disease; is a retinitis pigmentosa; is a Leber congenital amaurosis
